# negative regulation of protein processing

Organism: Homo sapiens
Source: Harmonizome dataset GO Biological Process Annotations 2025
Set type: biological process
Association: gene-biological process associations from curated gene annotations
Measurement: association by literature curation

Any process that decreases the rate, frequency or extent of protein maturation by peptide bond cleavage. (Gene Ontology, GO_0010955)

Genes (17):
- ACP4 (acid phosphatase 4)
- CHAC1 (ChaC glutathione specific gamma-glutamylcyclotransferase 1)
- CTSZ (cathepsin Z)
- FURIN (furin, paired basic amino acid cleaving enzyme)
- GAS1 (growth arrest specific 1)
- LRRK2 (leucine rich repeat kinase 2)
- MAGEA3 (MAGE family member A3)
- NLRP7 (NLR family pyrin domain containing 7)
- PLAT (plasminogen activator, tissue type)
- PLAU (plasminogen activator, urokinase)
- PRNP (prion protein (Kanno blood group))
- SERPINE1 (serpin family E member 1)
- SERPINE2 (serpin family E member 2)
- SERPINF2 (serpin family F member 2)
- SNX12 (sorting nexin 12)
- THBS1 (thrombospondin 1)
- USP17L2 (ubiquitin specific peptidase 17 like family member 2)

Link: http://amigo.geneontology.org/amigo/term/GO:0010955
